mitochondrial RNA metabolic process
Drosophila melanogaster, Gene Ontology annotations

The chemical reactions and pathways involving RNA transcribed from the mitochondrial genome and occurring in the mitochondrion.

Identifier: GO:0000959
Parent terms: is a RNA metabolic process
Child terms with annotated genes: mitochondrial RNA catabolic process (5); mitochondrial RNA processing (26); mitochondrial transcription (6); transcription initiation at mitochondrial promoter (2); transcription elongation by mitochondrial RNA polymerase (1); termination of mitochondrial transcription (2); tRNA aminoacylation for mitochondrial protein translation (6); mitochondrial mRNA processing (3); mitochondrial tRNA processing (15); mitochondrial RNA modification (13)
Aspect: biological process
Evidence codes: ISS sequence or structural similarity

Genes annotated directly (2):
- CG31643 (uncharacterized protein): involved in, ISS
- CG11980 (uncharacterized protein): involved in, ISS

Further genes annotated to more specific terms (41):
- Tcs4 (Threonyl-carbamoyl synthesis 4)
- PNPase (Polynucleotide phosphorylase)
- CG6345 (uncharacterized protein)
- CG7849 (uncharacterized protein)
- scu (scully)
- CG18528 (uncharacterized protein)
- CG13850 (uncharacterized protein)
- TFAM (mitochondrial transcription factor A)
- CG32281 (uncharacterized protein)
- CG4619 (uncharacterized protein)
- CG31381 (uncharacterized protein)
- CG31759 (uncharacterized protein)
- P32 (P32)
- PolrMT (RNA polymerase mitochondrial)
- bsf (bicoid stability factor)
- l(2)10685 (lethal (2) 10685)
- SerRS-m (Seryl-tRNA synthetase, mitochondrial)
- TrpRS-m (Tryptophanyl-tRNA synthetase, mitochondrial)
- TyrRS-m (Tyrosyl-tRNA synthetase, mitochondrial)
- RNaseZ (Ribonuclease Z)
- GlyRS (Glycyl-tRNA synthetase)
- CG4611 (uncharacterized protein)
- CG10214 (uncharacterized protein)
- CG2124 (uncharacterized protein)
- Slimp (Seryl-tRNA synthetase-like insect mitochondrial protein)
- CG2100 (uncharacterized protein)
- CG3021 (uncharacterized protein)
- MTPAP (mitochondrial poly(A) polymerase)
- AsnRS-m (Asparaginyl-tRNA synthetase, mitochondrial)
- SLIRP1 (SRA stem-loop interacting RNA binding protein 1)
- Pus1 (Pseudouridine synthase 1)
- mldr (mulder)
- mTerf5 (mitochondrial transcription termination factor 5)
- rswl (roswell)
- angel (angel)
- Suv3 (Suv3 helicase)
- mtTFB2 (mitochondrial transcription factor B2)
- CG4610 (uncharacterized protein)
- mTTF (mitochondrial transcription termination factor)
- Nfs1 (Nfs1 cysteine desulfurase)
- CG14450 (uncharacterized protein)
